Organism: Homo sapiens
Source: Rat Genome Database disease ontology annotations
Evidence codes: ISO sequence orthology

Genes annotated directly (6):
- IL1B (interleukin 1 beta): ISO PMID:16544114
- FAS (Fas cell surface death receptor): ISO PMID:19039600
- IFNG (interferon gamma): ISO PMID:16544114
- TNF (tumor necrosis factor): ISO PMID:16544114
- TLR2 (toll like receptor 2): ISO PMID:19995266; ISO PMID:22163046
- SLPI (secretory leukocyte peptidase inhibitor): ISO PMID:18274645

Disease: endophthalmitis
A globe disease that is characterized by inflammation of the inside of the eye.
Identifier: DOID:4692
Synonyms: endophthalmitides; infectious endophthalmitis; ophthalmia; ophthalmias
Parent terms: is a globe disease; is a Eye Infections
